Auditory neuropathy
Homo sapiens, DisGeNET, all sources

UMLS: C1852271
Class: Disease or Syndrome

Score 0.3 or more (1):
DIAPH3

Score 0.1 to 0.3 (3):
AIFM1, OTOF, TWNK

Score below 0.1, mostly text-mined (20):
ATP1A3, GJB2, PJVK, MPZ, OPA1, SPTBN4, TIMM8A, LMX1A, MYO7A, PCDH9, SLC26A4, DFNB27, BHLHE22, TMPRSS3, SLC52A2, SLITRK6, TMEM126A, STRC, DFNA49, OPA8
